Organism: Caenorhabditis elegans
Source: WormEnrichr library GO Biological Process AutoRIF Predicted zscore
Set type: genes predicted for the term from their co-expression with genes already linked to it

Genes (200):
afd-1, agr-1, ags-3, arrd-4, atf-6, bath-38, baz-2, bed-2, bet-1, bet-2, C05D9.7, C05E11.3, C06A6.2, C06B8.7, C16H3.3, C17H11.6, C34F6.9, C52B9.8, cam-1, cbp-1, cdc-14, cdc-25.2, cdh-4, ced-11, ceh-20,
ceh-27, ceh-34, ceh-58, ceh-6, cey-1, cfz-2, chd-3, chd-7, chts-1, cls-3, cnt-2, coh-1, crb-1, cst-1, cwn-2, daf-1, daf-19, ddr-2, dgn-1, din-1, dip-2, dlg-1, dpy-21, dpy-22, dpy-27,
dsh-1, dyf-7, ebax-1, EEED8.15, efn-4, egl-27, egl-30, egl-46, elt-6, epc-1, epg-7, epn-1, exc-4, eya-1, F09C8.2, F13C5.2, F14B4.1, F20C5.6, F33E2.5, F33G12.6, F46H5.4, F47G4.4, F52G3.1, F53B3.5, F57A8.1,
F57G12.1, F58H1.5, F59C12.3, faxc-1, fbxc-51, flcn-1, fox-1, gei-4, gldi-4, goa-1, gogo-1, grdn-1, hbl-1, hmp-1, hmr-1, hpk-1, hst-3.2, ifa-3, igcm-3, ina-1, inx-3, irx-1, jmjd-3.1, K01A2.3, K04B12.2,
K09F5.6, K10C3.4, kal-1, ldb-1, let-19, let-418, let-526, lgl-1, lin-17, lin-59, lin-66, lit-1, lrch-1, lron-11, M03D4.4, mab-20, madd-2, magi-1, magu-2, mbk-2, mec-8, mel-11, mig-10, mig-15, mig-2,
mig-38, miz-1, mls-2, nab-1, ncam-1, ncx-3, nlr-1, nra-3, nsy-1, nsy-4, osg-1, pat-9, pbrm-1, pha-4, pkn-1, plx-2, pqn-21, pqn-41, pqn-80, prkl-1, pros-1, ptp-3, ptrn-1, pxd-1, R02D5.1,
rabr-1, rig-1, sax-3, scd-1, scpl-3, sdn-1, set-16, set-19, set-20, skr-21, somi-1, sor-1, spat-3, spc-1, sto-1, sup-37, swan-2, swsn-4, syd-2, syd-9, syg-2, T09B4.5, T26C12.3, T28F4.1, tbx-2,
tcl-2, ten-1, tlp-1, toca-1, tol-1, tsp-17, ttx-1, ttyh-1, unc-5, unc-6, unc-70, unc-84, vab-3, W03G11.4, W04A8.4, Y119C1B.10, Y49A10A.2, Y67D8C.9, Y71A12B.18, zag-1, zfp-1, zig-10, ZK287.1, ZK484.3, ZK512.1

Gene list: vulval development (GO:0040025)
